Phytophthora syringae: curated Gene Ontology annotations
Source: UniProt-GOA
Evidence codes: EXP inferred from experiment

extracellular region (cellular component, GO:0005576)
- P85436 (Alpha-elicitin syringicin): located in, EXP PMID:11551548
